Phenotype: abnormal kidney pelvis smooth muscle morphology
Species: Mus musculus
Database: Mouse Genome Informatics, Mammalian Phenotype annotations of single-gene genotypes
Description: any structural anomaly of the smooth muscle tissue surrounding the urothelium of the kidney pelvis
Identifier: MP:0011335
Parent terms: is a abnormal kidney pelvis morphology; is a abnormal ureter smooth muscle morphology

Genes whose perturbation gives this phenotype (1):
- Mocos (molybdenum cofactor sulfurase): Mocos<em2(IMPC)Ics>/Mocos<em2(IMPC)Ics> PMID:35372998
